# Brugada syndrome 3

Organism: Homo sapiens
Source: Rat Genome Database disease ontology annotations
Evidence codes: EXP inferred from experiment; IAGP association of genotype and phenotype

A Brugada syndrome that has material basis in heterozygous mutation in the gene encoding the alpha-1C subunit of the L-type voltage-dependent calcium channel (CACNA1C) on chromosome 12p13.

Genes annotated directly (1):
- CACNA1C (calcium voltage-gated channel subunit alpha1 C): EXP from CTD; IAGP from ClinVar; IAGP from OMIM; 5 more

Identifier: DOID:0110220
Synonyms: BRGDA3
Parent terms: is a Brugada syndrome
